Organism: Homo sapiens
Source: Harmonizome dataset CTD Gene-Chemical Interactions
Set type: chemical
Association: gene-chemical associations by manual literature curation
Measurement: association by literature curation

Genes (18):
KCNH2, SLC22A2, PRL, CYP2C9, CCND1, CYP2C19, CYP2D6, EIF4EBP1, CASP3, CYP3A4, CYP2A6, CDKN1A, CDK4, CES1, CDKN2A, CYP2E1, CYP1A2, CDC25A

Gene list: Thioridazine
A phenothiazine derivative having a methylsulfanyl subsitituent at the 2-position and a (1-methylpiperidin-2-yl)ethyl] group at the N-10 position. (Chemical Entities of Biological Interest Ontology, CHEBI_9566)
Link: http://ctdbase.org/detail.go?type=chem&acc=D013881
